# NR2F6 (nuclear receptor subfamily 2 group F member 6)

Organism: Homo sapiens
Source: ChEA3 tissue library, other lower GI
Content: genes co-expressed with the factor in samples of this tissue

Co-expressed genes (300):
EPN1, NAPRT, PRSS8, AXIN1, MAP3K11, RNPEPL1, ZNF219, TJP3, KIAA2013, PKP3, RAB40C, PNPLA2, MMP15, FBXW5, SLC38A10, CC2D1A, CAMSAP3, SELENOO, STARD10, MAP2K3, PPP1R16A, RNF126, MPST, UQCRC1, MAP2K2,
FKBP8, AGPAT2, AP1B1, LSR, CTDSP1, PWWP2B, MCRIP2, TMEM259, CHMP1A, CST3, PAK4, SCAF1, PRELID1, CYC1, ABCD1, INF2, GNB2, RBM38, OGFR, CAPN15, CORO1B, FAAH, ABHD17A, SACK1E, BAG6,
ANKRD9, TMUB1, ASL, NOP53, BTBD2, PPP6R1, GSDMD, ZNF787, FZR1, CLUH, ELMO3, CBLC, ZFPM1, ARHGDIA, PCSK1N, DVL1, ACADS, MARK2, TST, GNA11, SLC39A4, USF2, VPS51, CLTB, PRKD2,
ZER1, SPINT1, RANBP3, EVPL, TPRN, FCSK, HPCAL1, SGSM3, TLE5, REXO1, EFNA2, STAP2, ARL6IP4, CPSF1, SPHK2, MYO1C, STXBP2, STK11, ERN2, HOOK2, PLIN3, TMEM238, NHSL3, CLDN7, BAIAP2L2,
SSH3, CDK18, CAPN1, MKNK2, EFHD2, GSK3A, RASSF7, GAK, TMEM184A, H1-10, FAM234A, HDHD3, CFL1, ANXA11, FBXL6, NHERF1, FURIN, YPEL3, RAB8A, LAD1, FBRSL1, CALM3, RAP1GAP, EPS8L2, FEV,
UBALD2, CRAT, MED16, CSK, PYY, FASTK, HDAC10, GET4, KAZALD1, SAMD1, EXOC3, HEXD, LLGL2, SLC25A23, IGSF8, DEGS2, UBTF, GRK2, PGAP3, KIF1C, KRT8, PITPNM1, SDF4, CACFD1, ROGDI,
AKR1A1, CEP170B, CORO7, SIGIRR, HSF1, PCYT2, TNFRSF14, ESPN, CDC42EP5, PEX6, SLC25A5P4, HDAC5, AMN, SPPL2B, SHARPIN, INTS1, AC009014.3, SLC25A1, PRR12, ITPK1, RP11-804M7.2, ULK3, CDC34, JUP, ARHGEF16,
MAF1, UBXN6, FBXL15, PFKL, RABL6, ZNF865, ATP6V0C, UNC93B1, SLC67A1, SLC2A4RG, UPF1, INTS11, ACADVL, KLC4, RAB11B, ESRRA, ERBB2, EFNB1, RALY, DNM2, BCAR1, RP11-524L6.2, PRR13, PLEKHJ1, RRBP1,
THRA, DGKQ, PGAP6, MROH1, GIPC1, SCRIB, SLC25A10, HNRNPA1P18, DUS1L, SCRN2, BCL2L1, BRI3, REEP6, RTKN, NEURL1, INAVA, FAM3A, SPNS2, ATG2A, LRRC75B, GPR142, ALDH16A1, SEPTIN9, CHCHD3P1, TMEM129,
DGKZ, ATG4B, TRABD, ACO2, CASKIN2, MISP, POLRMT, ENTPD2, MYH14, RHOT2, PTGES2, MIGA2, OAZ1, MVP, NELFB, CENPB, TUBB8P6, SRC, AJM1, HMG20B, ITPKA, KLF16, RAB11FIP3, GALE, ENTPD8,
ANO9, SLC29A2, CLDN3, FBRS, GUK1, DYNLL1P3, CHPF, CYTH2, UNC45A, ECHS1, TTC38, HACL2, CTD-2501O3.2, DCAF15, RAB25, PPP4C, ZFAND2B, ARHGEF18, AP5Z1, TRIM28, ST14, RP11-815J4.5, ANKRD63, AUP1, HGS,
PHETA1, FCGRT, B3GNT8, ZC3H18, PDK2, RER1, PRKCSH, EIF3C, STRN4, DAP, SLC12A7, ADCK5, ZNF358, EDF1, TMEM125, IDH2, CLCN7, IL17RC, RPL7P3, CYSTM1, CRB3, LYPLA2, SH3GL1, ASPSCR1, LGALS3
